Disease: Multiple Mitochondrial Dysfunctions Syndrome
Species: Homo sapiens
Database: DisGeNET, curated associations
UMLS: C3502075
Class: Disease or Syndrome

Associated genes (4):
- ISCA2 (iron-sulfur cluster assembly 2): score 0.40; CTD; 0 papers
- BOLA3 (bolA family member 3): score 0.31; GENOMICS_ENGLAND; 1 papers
- NFU1 (NFU1 iron-sulfur cluster scaffold): score 0.30; CTD; 0 papers
- IBA57 (iron-sulfur cluster assembly factor IBA57): score 0.30; CTD; 0 papers
